Organism: Bos taurus
Source: Gene Ontology annotations
Aspect: cellular component
Evidence codes: IBA biological aspect of ancestor; IEA electronic annotation; ISS sequence or structural similarity

Genes annotated directly (6):
- CNFN (cornifelin): is active in, IBA
- RPTN (repetin): is active in, IBA
- KRT1 (keratin 1): is active in, IEA | located in, IEA
- ANXA1 (annexin A1): is active in, IEA | located in, IEA
- EVPL (envoplakin): is active in, IEA | located in, IEA
- CYSRT1 (cysteine rich tail 1): located in, ISS; IEA

Genes annotated directly: located in, IEA (13):
A0ABI0NL95, CST6, CSTA, DSP, KAZN, KRT10, KRT2, LOC100848648, LOC100848804, LORICRIN, PKP1, PKP3, PPL

Genes annotated directly: is active in, IEA (8):
- CASP14 (caspase 14)
- HSPB1 (heat shock protein family B (small) member 1)
- JUP (junction plakoglobin)
- KLK7 (kallikrein related peptidase 7)
- KRT14 (keratin 14)
- KRT77 (keratin 77)
- NUCLEOLIN (nucleolin multifunctional protein)
- SERPINB12 (serpin family B member 12)

GO term: cornified envelope
A type of plasma membrane that has been modified through addition of distinct intracellular and extracellular components, including ceramide, found in cornifying epithelial cells (corneocytes).
Identifier: GO:0001533
Parent terms: is a plasma membrane
